antennal lobe glomerulus VA7l
Drosophila melanogaster, Alliance of Genome Resources curated wild-type expression

VA7 glomerulus at the lateral border of the VA7m, dorsomedial to VA5.

Identifier: FBbt:00007103
Synonyms: antennal lobe glomerulus VA7 lateral compartment; VA7l
Parent terms: is a antennal lobe glomerulus VA7; is a adult olfactory antennal lobe glomerulus

Genes expressed here (3):
- Gr5a (Gustatory receptor 5a): (adult stage, in situ reporter) PMID:25702577
- Or46a (Odorant receptor 46a): (pharate adult stage P12(i), in situ reporter) PMID:16571743; (pharate adult stage P10, in situ reporter) PMID:16571743; 15 more
- sNPF (short neuropeptide F precursor): (adult stage, immunohistochemistry) PMID:20575072; (adult stage, in situ reporter) PMID:20575072
